# NADH dehydrogenase (ubiquinone) activity

Organism: Macaca mulatta
Source: Gene Ontology annotations
Aspect: molecular function
Evidence codes: IBA biological aspect of ancestor; IEA electronic annotation; ISS sequence or structural similarity

Catalysis of the reaction: NADH + ubiquinone + 5 H+(in) = NAD+ + ubiquinol + 4 H+(out).

Genes annotated directly (10):
- NDUFS1 (NADH:ubiquinone oxidoreductase core subunit S1): enables, IEA | contributes to, IEA; IBA
- ND3 (NADH dehydrogenase subunit 3): enables, IBA; IEA
- ND5 (NADH dehydrogenase subunit 5): enables, IEA | contributes to, IEA
- ND2 (NADH dehydrogenase subunit 2): enables, IBA; IEA
- NDUFS7 (NADH:ubiquinone oxidoreductase core subunit S7): enables, IBA; IEA
- NDUFS2 (NADH:ubiquinone oxidoreductase core subunit S2): enables, IEA | contributes to, IBA
- NDUFS8 (NADH:ubiquinone oxidoreductase core subunit S8): enables, IEA | contributes to, IEA
- LOC721639 (NADH dehydrogenase [ubiquinone] iron-sulfur protein 2, mitochondrial pseudogene): contributes to, IBA
- A0A5K1VQ37: enables, IBA
- ND4L (NADH dehydrogenase subunit 4L): enables, IEA; ISS

Genes annotated directly: enables, IEA (16):
A0A5F7Z7D4, A0A5F7ZMJ4, A0A5F7ZY77, A0A5F8A9R9, A0A5F8A9X5, A0A5F8AG34, H9H4D5, ND1, ND4, ND6, NDUFA10, NDUFB7, NDUFS3, NDUFS4, NDUFV1, NDUFV2

Identifier: GO:0008137
Synonyms: ubiquinone reductase activity
Parent terms: is a NADH dehydrogenase activity; is a electron transfer activity; is a proton transmembrane transporter activity; is a oxidoreduction-driven active transmembrane transporter activity; is a oxidoreductase activity, acting on NAD(P)H, quinone or similar compound as acceptor; is a active monoatomic ion transmembrane transporter activity
